# positive regulation of telomere maintenance in response to DNA damage

Organism: Macaca mulatta
Source: Gene Ontology annotations
Aspect: biological process
Evidence codes: IEA electronic annotation

Any process that activates or increases the frequency, rate or extent of telomere maintenance in response to DNA damage.

Genes annotated directly: involved in, IEA (8):
TFPT, INO80, NFRKB, RUVBL1, YY1, INO80D, INO80C, ACTL6A

Identifier: GO:1904507
Synonyms: positive regulation of DNA damage response, telomere maintenance; up regulation of DNA damage response, telomere maintenance; up regulation of telomere maintenance in response to DNA damage; up-regulation of DNA damage response, telomere maintenance; up-regulation of telomere maintenance in response to DNA damage; upregulation of DNA damage response, telomere maintenance
Parent terms: is a positive regulation of telomere maintenance; is a positive regulation of response to stimulus; is a regulation of telomere maintenance in response to DNA damage
Regulates: positively regulates telomere maintenance in response to DNA damage
